# positive regulation of epithelium regeneration

Organism: Mus musculus
Source: Gene Ontology annotations
Aspect: biological process
Evidence codes: ISO sequence orthology

Any process that activates or increases the frequency, rate or extent of epithelium regeneration.

Genes annotated directly (1):
- Serpine1 (serine (or cysteine) peptidase inhibitor, clade E, member 1): involved in, ISO

Identifier: GO:1905043
Synonyms: positive regulation of regeneration of epithelium; up regulation of epithelium regeneration; up regulation of regeneration of epithelium; up-regulation of epithelium regeneration; up-regulation of regeneration of epithelium; upregulation of epithelium regeneration
Parent terms: is a positive regulation of developmental growth; is a regulation of epithelium regeneration
Regulates: positively regulates epithelium regeneration
